Structure: vulval muscle (part 2 of 2)
Species: Caenorhabditis elegans
Database: WormBase anatomy annotations
Description: muscle associated with hermaphrodite vulva.
Identifier: WBbt:0005821
Parent terms: is a hermaphrodite-specific; is a non-striated muscle; is a body muscle cell; part of egg-laying apparatus
Child terms with annotated genes: vulval muscle, type 1 (376); vulval muscle, type 2 (389)

Genes expressed here: WBPaper00006525 | enriched, WBPaper00029359, continued:
dnj-7, kin-19, ttyh-1, rap-2, pde-2, clp-1, rbm-28, btbd-10, epc-1, cnnm-3, C08B6.8, idha-1, hel-1, sma-2, atn-1, tsg-101, T23B12.6, isp-1, enol-1, tmed-10, ntl-2.1, unc-78, clp-9, ppk-2, cul-3,
alg-1, vha-16, frm-4, K10B3.1, hmg-1.2, erp-44.1, scav-3, tbc-10, hpo-11, mboa-1, C50D2.2, frl-1, Y47G6A.7, F10E7.5, fubl-1, miz-1, C03A3.2, crim-1, sir-2.2, T22D1.3, rnf-145, rpl-19, bet-1, siah-1, ceh-48,
lias-1, eif-3.H, vps-45, rsp-8, sqst-1, let-92, dnj-11, lin-11, copa-1, C05D11.5, gfat-1, gsp-2, C32F10.8, srpa-68, qua-1, mvk-1, gpd-2, nol-6, epn-1, gid-1, vha-15, ztf-7, ptb-1, rpl-17, mkk-4,
tsn-1, got-1.2, glna-2, larp-1, gspd-1, dis-3, ipla-1, W08F4.3, mig-38, tent-5, F19B6.1, sup-12, F35A5.8, sftb-2, kdin-1, copb-1, snb-1, adss-1, unc-26, tceb-3, tre-2, csn-5, kel-3, pgm-1, pptr-2,
tpa-1, dgk-4

Genes expressed here: WBPaper00006525 (171):
abce-1, abch-1, acl-4, adah-1, ampd-1, arl-8, arr-1, atg-3, atgl-1, B0272.3, bli-4, bltp-3B, C05C10.3, C09E9.1, C10G8.8, C11D2.4, C13F10.7, C16C10.1, C17H12.11, C18F10.7, C29H12.2, C39F7.1, C54D10.10, cal-4, ccb-1,
ccdc-47, cdgs-1, cfim-2, chup-1, cids-1, clh-5, cls-1, col-89, copd-1, cpt-1, cra-1, cul-5, cup-5, cyk-4, D2045.9, daf-41, ddx-17, dnj-12, dnj-27, dpf-2, E02D9.1, eif-1.A, F07A11.4, F08G12.1, F16A11.1,
F33H2.3, F39H11.1, F43B10.1, F56C11.3, far-6, fath-1, fbp-1, fdx-2, fkb-6, fmo-4, glod-4, glrx-10, gpa-7, gsnl-1, gsp-1, gst-4, gyg-1, ham-3, hlh-30, hmp-1, hsb-1, imph-1, ivd-1, K08E7.8, klu-1,
lbp-1, let-418, let-502, lin-10, lin-28, lis-1, lmbr-1, M106.3, mai-2, mboa-6, mccc-1, mecr-1, mig-10, mig-6, moc-1, mrp-2, mstr-1, myrf-1, nas-22, nas-27, nduf-9, nmt-1, nmy-1, ntfc-1, obr-4,
ogdh-1, ostd-1, paa-1, pad-1, pck-2, peli-1, pgp-3, plx-1, pnk-4, prel-1, pyk-1, rab-1, repo-1, rgs-1, rnr-1, rol-3, rom-1, rpl-12, rpl-34, rps-4, rskn-2, rsp-1, rtcb-1, sahd-1, scav-2,
sec-22, sel-5, set-1, slc-5A12, smo-1, snap-1, soap-1, soc-2, srab-5, sre-56, sucg-1, swan-2, syf-1, syf-3, T26C12.1, T28D9.1, tag-196, tag-52, tatn-1, tes-1, tli-1, toe-4, tps-2, ttc-4, uaf-2,
ucr-2.2, ufm-1, unc-6, unc-70, unc-83, vha-8, viln-1, vps-37, vps-52, vtip-1, wdr-23, wdr-5.2, wts-1, xbx-6, Y102A11A.2, Y37E11B.5, Y38E10A.2, Y41D4A.4, Y48C3A.1, ZK512.2, ZK829.7

Genes expressed here: WBPaper00006525 | enriched, WBPaper00065841 (4):
- pat-2 (Integrin alpha pat-2)
- tag-18 (uncharacterized protein)
- tnt-2 (Troponin T)
- ttn-1 (Ig-like domain-containing protein;Titin;Titin homolog)

Genes expressed here: WBPaper00006525; WBPaper00038444 (6):
- prmt-1 (Protein arginine N-methyltransferase 1)
- cbpl-1 (Cortactin-binding protein-2 N-terminal domain-containing protein)
- F37H8.5 (GILT-like protein F37H8.5)
- T10B11.6 (Transmembrane protein 53)
- nono-1 (NOPS domain-containing protein;RRM domain-containing protein)
- vps-2 (Charged multivesicular body protein 2a)

Genes expressed here: WBPaper00005281 (5):
- T01H3.3 (MFS domain-containing protein)
- set-17 (Histone-lysine N-methyltransferase set-17)
- tmem-184 (Transmembrane protein 184B)
- glo-4 (X-linked retinitis pigmentosa GTPase regulator homolog)
- gem-1 (MFS domain-containing protein)

Genes expressed here: WBPaper00029055 (14):
nhr-18 hmbx-1 daf-19 hrpc-1 dmd-10 ceh-12 mrpl-18 egl-13 ceh-18 hmg-20 hbl-1 dmd-7 ceh-85 zfh-2

Genes expressed here: WBPaper00031003 | enriched, WBPaper00065841 (6):
T12D8.9, cpn-3, sgca-1, sri-19, C18B2.3, set-18

Genes expressed here: WBPaper00031003 (4):
cri-2, zig-6, tag-348, fbxa-64

Genes expressed here: WBPaper00031309 (5):
- pfd-6 (putative prefoldin subunit 6)
- pfd-5 (putative prefoldin subunit 5)
- pfd-3 (putative prefoldin subunit 3)
- cct-7 (T-complex protein 1 subunit eta)
- pfd-1 (putative prefoldin subunit 1)

Genes expressed here: WBPaper00042184 (10):
- ins-15 (INSulin related)
- ins-17 (Insulin-like peptide 17)
- daf-28 (uncharacterized protein)
- ins-4 (putative insulin-like peptide beta-type 1)
- ins-22 (putative insulin-like peptide alpha-type 2)
- ins-27 (INSulin related)
- ins-21 (putative insulin-like peptide alpha-type 1)
- ins-7 (Insulin-like peptide 7;putative insulin-like peptide beta-type 4)
- ins-8 (INSulin related)
- ins-3 (putative insulin-like peptide beta-type 3)

Genes expressed here: WBPaper00053510 (7):
sri-5, srj-13, srsx-12, srx-1, str-114, str-247, str-262

Genes expressed here: enriched, WBPaper00029359 (229):
xbx-1, pak-2, ndua-5, Y75B7AR.1, pld-1, eif-3.E, ddr-2, hlh-1, lip-1, unc-101, bbs-2, C05G5.1, rps-5, nhr-58, myo-2, ajm-1, mask-1, trmt-10C.2, tiar-1, Y82E9BR.3, col-129, pat-12, xnp-1, dyf-11, srd-15,
F11F1.1, tin-44, lim-8, mtl-1, nas-25, acr-15, gana-1, unc-41, mrp-5, abt-4, mtr-4, W01A11.1, pccb-1, ttm-5, idpp-12, myo-5, T12A2.3, cfim-1, Y69A2AR.18, B0280.7, unc-53, atf-6, tre-3, clic-1, dlat-1,
mdt-8, F09E5.3, zag-1, cbp-1, rpsa-1, nhr-219, idhb-1, C50D2.7, trhr-1, alh-6, dct-6, grd-13, tbc-11, rpl-18A, pcca-1, B0228.7, ceh-23, dyn-1, F35D11.3, nekl-3, unc-43, gpc-1, R53.4, rpt-3, rhr-1,
stdh-1, ptr-19, W05H12.1, nhr-47, semo-1, Y43F4A.1, mce-1, gpa-10, pgp-2, T09F3.2, amt-3, nrfl-1, vha-12, hphd-1, add-1, vps-16, gpx-5, kars-1, arf-1, pdfr-1, cap-1, eif-3.B, nath-10, cyn-7, nck-1,
vit-6, mrp-7, erd-2.1, ifc-2, ccdc-149, mrpl-16, nrd-1, mgrn-1, dyla-1, casy-1, unc-57, plc-1, vha-13, sams-3, sfxn-1.5, mrpl-40, Y32H12A.1, egli-1, bris-1, sdha-1, atg-18, C17H11.6, F07B7.13, lim-4, T09B4.8,
F46H5.4, srh-11, twk-6, rgl-1, nhr-226, best-24, Y54G11A.7, phy-2, rgef-1, agr-1, tig-2, rpl-23, pmp-5, unc-10, ceh-33, ift-20, F09G2.8, serp-1.1, srlf-1, nex-2, rpm-1, osm-1, rps-23, uggt-1, metl-1,
eif-3.L, adk-1, nhr-183, par-1, grd-10, Y32H12A.8, nhr-63, ima-3, rpl-38, gck-2, maea-1, sre-6, Y59C2A.2, hsp-110, bec-1, tdo-2, zipt-7.1, zipt-17, haly-1, mtss-1, F52D10.2, unc-104, grd-14, Y73F4A.2, rbm-39,
K04F10.2, sta-1, bcat-1, rpl-32, flwr-1, acdh-11, pdi-2, atg-16.1, F20D6.11, nhr-41, exp-2, mksr-1, alr-1, nnt-1, acl-8, eat-17, egl-3, gdh-1, paqr-2, lgc-37, cubn-1, usp-39, let-721, ngp-1, snt-4,
lron-14, unc-33, ZK792.4, mrps-17, let-756, mrpl-20, bltp-2, hex-1, sad-1, kin-18, sec-61.G, mec-4, ife-2, anp-1, pdhb-1, pkc-2, ida-1, ipp-5, snr-5, sti-1, R11F4.1, atp-1, efhd-1, rund-1, unc-119,
vdac-1, phac-1, C27D8.4, let-19

Genes expressed here: enriched, WBPaper00065841 (146):
- acc-2 (Acetylcholine-gated chloride channel subunit acc-2)
- ace-1 (Acetylcholinesterase 1)
- acs-16 (AMP-dependent synthetase/ligase domain-containing protein)
- anmt-2 (Nicotinamide N-methyltransferase)
- anmt-3 (Nicotinamide N-methyltransferase-like)
- apx-1 (Anterior pharynx in excess protein 1;Delta-like protein;EGF-like domain-containing protein)
- aqp-9 (Aquaporin)
- B0310.1 (uncharacterized protein)
- B0310.3 (uncharacterized protein)
- B0379.1 (uncharacterized protein)
- B0563.7 (putative calcium-binding protein B0563.7)
- C05D9.3 (Integrin beta epidermal growth factor-like domain-containing protein;putative integrin beta-like protein C05D9.3)
- C08E3.13 (SMP domain-containing protein)
- C15C8.6 (Serpentine Receptor, class Z)
- C26C6.4 (Nucleotide-diphospho-sugar transferase domain-containing protein)
- C32E12.4 (Ubiquitin carboxyl-terminal hydrolase)
- C38C3.4 (non-specific serine/threonine protein kinase)
- C49A1.10 (MARVEL domain-containing protein)
- C49C8.2 (TMhelix containing protein)
- C50F2.4 (DUF281 domain-containing protein)
- cal-1 (Calmodulin-like protein;EF-hand domain-containing protein)
- cex-1 (Calexcitin-1)
- clec-216 (C-type lectin domain-containing protein)
- clik-1 (Calponin-like protein OV9M)
- clik-3 (CaLponIn-liKe proteins)
- cpna-1 (Copine family protein 1)
- D1086.8 (T20D4.11-like domain-containing protein)
- D2063.1 (alcohol dehydrogenase)
- D2092.4 (Thioredoxin domain-containing protein)
- E01G4.5 (C2H2-type domain-containing protein)
- egl-20 (Protein Wnt)
- exp-1 (Gamma-aminobutyric acid receptor exp-1)
- F01F1.3 (MIF4G domain-containing protein)
- F14F9.5 (uncharacterized protein)
- F19F10.3 (DUF4440 domain-containing protein)
- F20A1.8 (uncharacterized protein)
- F20D6.10 (uncharacterized protein)
- F21C10.7 (Ig-like domain-containing protein)
- F22E12.1 (BPTI/Kunitz inhibitor domain-containing protein)
- F28H1.4 (MARVEL domain-containing protein)
- F33C8.4 (DUF7758 domain-containing protein)
- F34H10.9 (pseudo)
- F35A5.1 (Titin-like)
- F35B3.7 (Leucine-rich repeat-containing protein)
- F35D11.1 (Protein quiver)
- F36F2.2 (uncharacterized protein)
- F38A5.22 (TransThyretin-Related family domain)
- F38E11.6 (Adenylate kinase)
- F40A3.6 (uncharacterized protein)
- F41B4.1 (ZM domain-containing protein)
- F42G10.1 (Peptidase_M13 domain-containing protein)
- F44A2.5 (MIF4G domain-containing protein)
- F46C5.6 (Serine/threonine-protein phosphatase 4 regulatory subunit 4)
- F49F1.14 (Membrane protein UL56)
- F54F12.2 (DUF1980 domain-containing protein;PGG domain-containing protein)
- F56D6.16 (pseudo)
- F56D6.17 (pseudo)
- F58H10.1 (Neuropeptide-Like Protein)
- fbxl-4 (F-box domain-containing protein)
- fbxl-5 (F-box domain-containing protein)
- fmo-1 (Flavin-containing monooxygenase)
- gei-15 (GEX Interacting protein)
- H12D21.9 (uncharacterized protein)
- hsp-12.3 (SHSP domain-containing protein)
- hum-7 (Unconventional myosin-IXa-like)
- idhg-2 (Isocitrate dehydrogenase)
- inx-18 (Innexin)
- K07E8.6 (Cdc37 Hsp90 binding domain-containing protein)
- K08C7.6 (GLPGLI family protein)
- K11D12.11 (BPTI/Kunitz inhibitor domain-containing protein)
- K11D12.7 (BPTI/Kunitz inhibitor domain-containing protein)
- lect-2 (Leukocyte cell-derived chemotaxin-2 homolog)
- lgc-35 (Gamma-aminobutyric acid receptor subunit beta)
- linc-24 (ncRNA)
- linc-64 (ncRNA)
- lron-15 (Chaoptin)
- mab-3 (Protein male abnormal 3)
- mlck-1 (Protein kinase domain-containing protein)
- mnp-1 (Matrix non-peptidase homolog 1)
- mup-2 (Troponin T)
- mxt-1 (Eukaryotic translation initiation factor 4E-binding protein Mextli homolog)
- nep-18 (Neprilysin)
- oig-2 (Ig-like domain-containing protein)
- oig-4 (Immunoglobulin domain-containing protein oig-4)
- osg-1 (Rho guanine nucleotide exchange factor osg-1)
- pat-9 (C2H2-type domain-containing protein;Zinc finger protein pat-9)
- pbo-5 (Proton-gated ion channel subunit pbo-5)
- pcyt-2.2 (ethanolamine-phosphate cytidylyltransferase)
- pfn-3 (Profilin-3)
- plr-1 (putative E3 ubiquitin-protein ligase plr-1)
- pqn-42 (Prion-like-(Q/N-rich)-domain-bearing protein)
- pqn-62 (SAP domain-containing protein)
- R02E4.2 (uncharacterized protein)
- R04A9.1 (Late nodulin)
- R13H4.2 (uncharacterized protein)
- sgn-1 (Sarcoglycan complex subunit protein)
- smrn-1 (Nipped-B-like protein B)
- spig-12 (BHLH domain-containing protein)
- sri-43 (G protein-coupled receptor)
- srsx-40 (G_PROTEIN_RECEP_F1_2 domain-containing protein)
- stn-2 (PDZ domain-containing protein)
- T01E8.1 (F-box domain-containing protein)
- T02G6.10 (pseudo)
- T03G11.9 (MARVEL domain-containing protein)
- T19D2.3 (uncharacterized protein)
- T23E7.2 (Aggrecan core protein;Fibronectin type-III domain-containing protein;Glycosyltransferase;Rab-GAP TBC domain-containing protein;uncharacterized protein)
- T24B8.4 (Flocculation protein FLO11-like;Transcriptional regulator;WH2 domain-containing protein)
- T27A10.6 (uncharacterized protein)
- tag-273 (LIM zinc-binding domain-containing protein)
- tmd-2 (Tropomodulin)
- tmem-24 (C2 domain-containing protein)
- ttr-10 (Transthyretin-like family protein)
- ttr-6 (Transthyretin-like family protein)
- twk-24 (Potassium channel domain-containing protein)
- twk-8 (Potassium channel domain-containing protein)
- unc-60 (Actin-depolymerizing factor 2)
- unc-82 (Protein kinase domain-containing protein)
- unc-96 (CRE-UNC-96 protein)
- W03G11.3 (Putative alpha-L-fucosidase)
- W04A4.6 (NFACT-R_1 domain-containing protein)
- W06A7.2 (uncharacterized protein)
- W06F12.3 (non-specific serine/threonine protein kinase)
- Y105C5B.8 (G protein-coupled receptor)
- Y17D7B.4 (uncharacterized protein)
- Y43F8B.10 (T20D4.11-like domain-containing protein)
- Y43F8B.11 (T20D4.11-like domain-containing protein)
- Y43F8C.18 (ncRNA)
- Y44A6D.3 (Brinker DNA-binding domain-containing protein)
- Y44A6D.7 (Bm594)
- Y45F10B.13 (Chitin-binding type-2 domain-containing protein)
- Y45G5AM.6 (Activin_recp domain-containing protein;Protein sleepless)
- Y47G6A.36 (ncRNA)
- Y4C6B.7 (Activin_recp domain-containing protein)
- Y54G2A.16 (Inner membrane protein;uncharacterized protein)
- Y55F3BR.6 (SHSP domain-containing protein)
- Y59C2A.1 (Peptidase M14 domain-containing protein)
- Y69E1A.5 (Phosphatidylethanolamine-binding protein)
- Y82E9BR.20 (Type I toxin-antitoxin system SymE family toxin)
- ZC190.5 (G protein-coupled receptor)
- ZC247.2 (DUF4704 domain-containing protein)
- ZC262.4 (uncharacterized protein)
- ZC449.5 (Proteoglycan 4)
- ZK1058.9 (uncharacterized protein)
- ZK1321.4 (PDZ domain-containing protein)
- ZK809.8 (Cardiac phospholamban)
- zmp-4 (Hemopexin;Peptidase metallopeptidase domain-containing protein)

Further genes annotated to more specific terms (235):
aak-1, abts-2, acdh-6, act-1, aqp-2, arrd-14, arrd-15, B0024.3, B0303.16, B0403.3, B0545.4, bath-25, bgal-1, btb-2, bus-8B, C02G6.1, C06G3.3, C07E3.8, C07E3.9, C07H4.1, C08F1.13, C09D4.2, C15C8.8, C17H11.1, C25A8.2,
C25E10.8, C27B7.7, C28G1.2, C30G4.4, C35A5.6, C48E7.6, C50F4.9, C53B7.2, C53B7.3, C56A3.10, ccg-1, chhy-1, cht-3, chts-1, ckb-2, clc-3, clec-12, clec-149, cln-3.3, cng-1, cof-2, col-68, col-69, cpg-8, cpg-9,
ctsa-1.1, cup-16, D1046.4, dbd-10, dbl-1, dhc-3, dhrr-1, dhs-5, dml-1, dsc-1, E04F6.10, egas-3, egl-23, elt-1, ergi-3, F01F1.11, F01F1.15, F08F3.1, F09D12.2, F09E5.10, F10G8.8, F23C8.11, F25E2.2, F26D11.4, F36F2.1,
F36G3.1, F38E9.1, F39D8.3, F40F8.5, F40H6.5, F41G4.7, F46B6.9, F47B10.8, F49E2.2, F53A2.9, F58A3.4, fut-6, gcy-11, glb-17, glb-20, glb-26, gldi-9, gly-18, gplb-1, gsto-2, gsto-3, gut-2, H10D18.5, him-10, him-4,
hlh-10, hot-5, ikb-1, insc-1, K01A2.3, K01A2.4, K06A9.2, kcnl-1, lad-2, lam-1, lam-2, lbp-2, lbp-3, lec-5, let-268, lev-9, lgc-40, lido-8, lin-12, linc-144, lron-2, lys-3, M03B6.3, M110.13, M60.6,
mec-1, mfsd-8.2, mls-1, mps-2, mtcl-1, mtcu-2, ncs-3, nep-13, nep-2, nep-21, nhr-101, nkb-1, nmur-3, npr-16, npr-36, npr-39, nrf-5, nssp-87, oac-21, perm-2, perm-4, pho-14, pigu-1, pin-2, plag-15,
ppat-1, pqn-22, pqn-29, pqn-48, pqn-52, ptr-24, R01B10.2, R01E6.2, R04B3.2, R05D7.7, R07E4.1, R105.1, R11G10.3, R151.1, rbc-1, rev-1, rga-4, ser-4, sfxn-5, slc-9B.1, snf-11, spc-2, spia-1, spp-10, spp-15,
sra-10, srd-32, sri-22, sri-63, srr-5, srx-34, sto-5, svh-1, T13C2.3, T13H5.1, T16A9.3, T16A9.5, T20F10.8, T25D10.7, T28A11.17, test-1, timp-1, try-14, tsp-11, ttr-50, twk-17, txt-14, unc-105, unc-40, vab-10,
vab-2, vmo-1, W01C9.1, W02A2.4, W03A5.1, W03A5.2, W03D2.9, W06F12.2, W08D2.13, Y105E8B.11, Y105E8B.9, Y106G6D.4, Y24F12A.3, Y32F6A.5, Y34B4A.4, Y37F4.1, Y51A2D.13, Y51A2D.28, Y53C12B.7, Y55F3C.9, Y57G11C.40, Y57G7A.11, Y69H2.1, Y69H2.15, Y73F8A.26,
Y74C10AR.2, Y76B12C.4, ZC239.5, ZC412.3, ZC581.3, zig-10, zipt-16, ZK563.7, ZK682.7, ZK856.7
